# ETHOTOIN

Organism: Homo sapiens
Source: DGIdb

Targets (10):
- SCN10A (sodium voltage-gated channel alpha subunit 10): blocker; ChEMBL
- SCN11A (sodium voltage-gated channel alpha subunit 11): blocker; ChEMBL
- SCN1A (sodium voltage-gated channel alpha subunit 1): blocker; ChEMBL
- SCN2A (sodium voltage-gated channel alpha subunit 2): blocker; ChEMBL
- SCN3A (sodium voltage-gated channel alpha subunit 3): blocker; ChEMBL
- SCN4A (sodium voltage-gated channel alpha subunit 4): blocker; ChEMBL
- SCN5A (sodium voltage-gated channel alpha subunit 5): blocker; ChEMBL, TEND, TTD, TdgClinicalTrial
- SCN7A (sodium voltage-gated channel alpha subunit 7): blocker; ChEMBL
- SCN8A (sodium voltage-gated channel alpha subunit 8): blocker; ChEMBL
- SCN9A (sodium voltage-gated channel alpha subunit 9): blocker; ChEMBL
